metal resistance: decreased (cadmium(2+))
Candida albicans SC5314, Candida Genome Database phenotype annotations

Parent terms: is a metal resistance: decreased

Genes whose perturbation gives this phenotype (2):
- TFP1 (H(+)-transporting V1 sector ATPase subunit A): null, homozygous diploid, classical genetics PMID:25220074
- PTC5 (type 2C protein phosphatase): null, homozygous diploid, classical genetics PMID:22882651
